Organism: Mus musculus
Source: Enrichr
Each entry lists genes associated with a phenotype.

## MP:0004848 abnormal liver size
Genes: Helz2, Gps1, Sufu, Cox5b

## MP:0004855 increased ovary weight
Genes: Hsd17b1, Ddx20, Inha

## MP:0004539 absent maxilla
Genes: Eya1, Ctnnbip1, Otx2, Dkk1, Mks1

## MP:0004867 decreased platelet calcium level
Genes: Orai1, Ptgs2, Pik3cg

## MP:0004871 premaxilla hypoplasia
Genes: Col2a1, Zic3, Satb2, Tcof1, Ift140

## MP:0004872 absent nasal septum
Genes: Col2a1, Hhat, Lrp2, Rdh10

## MP:0004880 lung cysts
Genes: Odad2, Spp1, Ift27

## MP:0004882 enlarged lung
Genes: Wwtr1, Igf2r, Hlx, Ltbp4, Atp7a, Nfe2l2, Tlr4

## MP:0004894 uterus atrophy
Genes: Prokr2, Cdkn1c, Apc, Fshr, Cdk2, Npc1, Cyp7b1, Lhx9

## MP:0004896 abnormal endometrium morphology
Genes: Hoxa11, Egr1, Cables1, Lepr, Esr1, Cenpb

## MP:0004898 uterine hemorrhage
Genes: Fgg, F13a1, Fshr, Prdm1, Fga

## MP:0004899 absent squamosal bone
Genes: Prrx1, Chrd, Mn1

## MP:0004909 increased seminal vesicle weight
Genes: Lhcgr, Prlr, Chst8, Cxcr2, Sult1e1, PTPRVP, Aff4

## MP:0004912 absent mandibular coronoid process
Genes: Tbx1, Dlx5, Pax9, Chrd, Rspo2

## MP:0004917 abnormal T cell selection
Genes: Zap70, Ptprc, Elk4

## MP:0004918 abnormal negative T cell selection
Genes: Ptpn2, Tnfrsf11a, Tnfsf10, Themis, Vav1

## MP:0004922 abnormal common crus morphology
Genes: Efnb2, Chd7, Six1, Foxi1, Pax2

## MP:0004923 absent common crus
Genes: Gbx2, Gata3, Fgf3

## MP:0004928 increased epididymis weight
Genes: Slc22a5, Lhcgr, Chst8, Cxcr2, PTPRVP, Foxi1, Nr0b2

## MP:0004940 abnormal B-1 B cell morphology
Genes: Il5, Sema4d, Il5ra

## MP:0004958 enlarged prostate gland
Genes: Lhcgr, Cyp19a1, Msmb

## MP:0004961 increased prostate gland weight
Genes: Lhcgr, Prlr, Akap12, Eaf2, Scrib, Fgfr2

## MP:0004962 decreased prostate gland weight
Genes: Ar, Ghr, Psap, Ube3a, Kiss1r

## MP:0004963 abnormal blastocoele morphology
Genes: Itgb1, Pikfyve, Cdx2, Mcm10, Rpl38

## MP:0004966 abnormal inner cell mass proliferation
Genes: Cenpe, Espl1, Top3a, Cops8

## MP:0004967 abnormal kidney epithelium morphology
Genes: Smad3, Crb3, Galc, Pkhd1, Atmin, Arsg, Lzts2

## MP:0004971 dermal hyperplasia
Genes: Tbk1, Rassf9, Ptch1

## MP:0004983 abnormal osteoclast cell number
Genes: Csf1, Pdk4, Limd1

## MP:0004996 abnormal CNS synapse formation
Genes: Shank1, Tor1a, Nrn1, Chrm1, Grid2, Lzts1, Cacng2, Syn1

## MP:0005000 abnormal immune tolerance
Genes: Mir146, Adgre1, Rnf128, Ifng, Gpa33

## MP:0005002 abnormal T cell clonal deletion
Genes: Zap70, Il2rb, Fas, Il6st, Cd40lg

## MP:0005022 abnormal immature B cell morphology
Genes: Ighm, Cd79b, Flt3l, Tdp2, Blnk

## MP:0005034 abnormal anus morphology
Genes: Sall4, Wnt5a, Rad23b, Hoxd13, TP63

## MP:0005040 abnormal MHC II cell surface expression on macrophages
Genes: Nup98, Stat1, Rfx5, Ifng, Ciita, HLA-DQA1

## MP:0005046 absent spleen white pulp
Genes: Diaph1, Traf6, Dck, Slc37a4

## MP:0005060 accumulation of giant lysosomes in kidney/renal tubule cells
Genes: Clcn7, Neu1, Lgmn, Rab8a, Gusb, Lyst

## MP:0005061 abnormal eosinophil morphology
Genes: Prg2, Lbr, Ikzf1, Epx

## MP:0005068 abnormal NK cell morphology
Genes: Inpp5d, Bcl2l11, Txnip, Ikzf1, Cd247, S1pr5, Foxo3

## MP:0005074 impaired granulocyte bactericidal activity
Genes: G6pc3, Trgj2, Syk, Plau, Cd47, Pglyrp1

## MP:0005083 abnormal biliary tract morphology
Genes: Dnah11, Onecut1, Xylt2


Collection: MGI Mammalian Phenotype 2017
